microRNA set: release of sequestered calcium ion into cytosol
Species: Homo sapiens
Database: miEAA, miRPathDB GO Biological process mature

microRNAs (1):
hsa-miR-185-5p
